GO term: embryonic morphogenesis
Species: Xenopus tropicalis
Database: Gene Ontology annotations
Description: The process in which anatomical structures are generated and organized during the embryonic phase. The embryonic phase begins with zygote formation. The end of the embryonic phase is organism-specific. For example, it would be at birth for mammals, larval hatching for insects and seed dormancy in plants.
Identifier: GO:0048598
Synonyms: embryonic anatomical structure morphogenesis
Parent terms: is a anatomical structure morphogenesis; part of embryo development
Child terms with annotated genes: auditory receptor cell morphogenesis (3); embryonic heart tube morphogenesis (7); pericardium morphogenesis (1); gastrulation (109); embryonic body morphogenesis (37); morphogenesis of embryonic epithelium (16); otolith morphogenesis (3); embryonic appendage morphogenesis (4); inner ear morphogenesis (12); embryonic digit morphogenesis (2); embryonic organ morphogenesis (46); embryonic viscerocranium morphogenesis (1); semicircular canal morphogenesis (1); involution involved in gastrulation with mouth forming second (3); convergent extension involved in gastrulation (4); embryonic retina morphogenesis in camera-type eye (1)
Aspect: biological process
Evidence codes: IBA biological aspect of ancestor; IEA electronic annotation; ISS sequence or structural similarity

Genes annotated directly (1):
- flrt3 (fibronectin leucine rich transmembrane protein 3): acts upstream of or within, ISS

Genes annotated directly: acts upstream of or within, IEA (5):
c2h2orf49, fbn1, fbn2, fbn3, prox1

Genes annotated directly: involved in, IBA (5):
msx1, msx2, pnhd, rock1, rock2

Further genes annotated to more specific terms (190):
reep6, pou5f3.2, dvl2, dusp5, smad2, st13, cdh3, vasp, inhbb, tmie, baz1b, tbx3, grhl2, vhl, LOC101731483, col12a1, atosa, lhx1, rb1, ubn2, hcfc1r1, sobp, dynlt1, phactr4, itgb1,
rfx2, otop1, id2, sugt1, dusp4, ncaph2, cemip2, cxcr4, serpina3, sox7, otop1.2, hoxa3, pard6b, whrn, nlk.2, rad51, not, foxa4, kdm2a, hoxc11, hey1, mesp2, ttc39c, nipbl, dync1li1,
ing2, skida1, hoxa9, ventx1.2, vangl2, smad10, fgfr4, pced1a, pdzd7, ush1c, prickle1, rxrb, thrb, ywhae, hoxd11, pard3b, pals1, tbpl2, nradd, timm29, cxcl12, eomes, fzd2, fgfr3, cirbp,
arid4a, fzd8, fuz, smad1, smad3, klf11, gdf3, tbx2, foxa1, trmt61a, tbxt, hoxb9, rtf2, trim36, slc39a12, hoxb3, fzd6, smad4, fzd7, hoxa11, pou5f3, tp53, sall1, cdk2ap2, calhm2,
ext1, ywhaq, nodal1, tbx6, hoxd4, myo6, znf326, fsaf1, smad7, insm1, tbxt.2, nodal5.5, ventx2, hoxc3, smad6, msgn1, hoxa4, cpsf4, thra, irx1, nodal2, tmem70, hoxc5, zup1, pdgfra,
myo18b, tgif1, mfap5, fzd1, hoxd9, rac1, dusp1, ing5, spice1, ctr9, rnf112, znf207, ywhah, ubtd2, hoxd3, cep295, LOC108648942, smad9, suv39h2, LOC101730723, hoxb4, nodal5.3, dnal1, tbx18, map3k20,
elavl1, mespa, ctnnd1, sox3, sia1, sox17a, foxh1, mark2, dnal4, mfap2, padi2, chd7, acbd6, foxa2, dock7, clk1, sp9, sox9, mespb, cers2, wnt5b, LOC100490072, ywhab, ccdc40, pdss2,
tsg101, foxn4, cbx1, pou5f3.3, kmt5b, setdb2, tcf3, ccdc174, sparc, lefty1, wdr74, prkci, nodal5, tcf21, nodal5.4
